Organism: Mus musculus
Source: Enrichr library Allen Brain Atlas
Set type: genes expressed above or below the brain average in a brain structure
Resource: http://www.brain-map.org/

Up-regulated or higher (301):
Ppp1r3a, Micos10, Cd69, Snapin, Ntn3, Cdc6, Sdsl, Mkrn1, Tmigd1, Atp8b3, Pptc7, Naga, Col11a1, Rgs10, Adgrv1, Ifit1, Crebzf, Ankrd24, Panx2, Cul4b, Auh, Snx6, Ptpn11, Tas2r146-ps1, Kcnh8,
Slc39a14, Pitx2, Nsun6, Sema6c, Eml2, Rfx7, Pigl, Tmprss12, Kdm4c, Adss1, LOC730159, Actl7b, Pole, Pnliprp1, Otoa, Nsun4, Rere, Lancl3, Glra3, Cdc37l1, Zfp879, Ltbp3, Thada, Irf6, Zfp521,
Hexd, Carmil3, Pnoc, Grin2d, Map4k2, C1ql2, Prr18, Cldnd2, Mrpl4, Endod1, Efhd1, Pmvk, Nap1l4, Nrbp1, Blvra, Tmed6, Invs, Cdca3, Nol10, Ticam1, Mobp, Cd83, Sri, Nenf, Phlpp2,
Rwdd3, B3gat3, Nxph1, Cfap100, Or2ag1, Ccdc78, Vwa3a, Setx, Icmt, Pik3c2b, Or52b4, Ppie, Tekt4, Fam149a, Mboat1, Esrrb, Ndufa6, Nme5, Zfyve16, Nefh, Hspe1, Nap1l3, Exd1, Lypd6b, Taar5,
Nacc2, Rln3, Tektl1, FAM127C, Gatad1, Tm2d3, Clasp1, Plekhb2, Grm8, Ydjc, Insc, ZNF726, Pcdh11x, Zbbx, Hcrtr2, Nrip2, Vamp4, Cdhr4, Gad2, TMEM110-MUSTN1, Wwp2, Atp5mc3, Epha1, Mrpl19, Cryba1,
Galntl5, Unc5b, Glrx5, Pgm2l1, Lpin1, Bend6, Ffar3, Parp16, KIAA1024L, Slc12a2, Arhgef15, Opalin, Cachd1, C4ORF46, Mex3c, Camsap3, Cox4i1, Col16a1, Zswim5, Ikzf4, Dcp2, Sfn, C17ORF98, Glrb, Dnajc27,
Th, Ucn, Shd, Cstf2, Aldoc, Bcl7a, Kcnk9, Shcbp1, Mtmr2, Zfp14, Vwa5b2, Npas1, Slc39a13, Tm4sf20, Phb1, Spin4, Mttp, Aspa, Btbd16, C14ORF166, Arl9, Ptchd1, Tafa5, Vps4b, Or2b11,
Osbpl9, Tspan2, Gjb3, Slc8a3, Ush2a, Chrna4, Neurl3, Chst3, C1ORF189, Hjurp, Tgfbr1, Agxt2, Or11h6, Fbxl12, Slc46a3, Tmem239, Elovl6, H2ac15, Lbh, Trpm1, Arhgap19, Dync2h1, Pnpla6, Wipf2, Ttn,
Cdhr2, Rab11a, Snapc2, Crebl2, Il33, C2ORF72, Hmx3, Trim8, Sema6d, Elavl2, Il9r, Fez2, Lrrc24, Odad2, Ndufs1, Plekhg3, Cacna2d2, Aldh5a1, H2aj, Rcn2, Prss21, Gjc3, Cbln4, Ankrd44, Esrrg,
Trip13, Bbs4, Ndufb5, Pbk, Dpy19l2, Ccr8, Gprc5c, Cib2, Ncapg2, Slc6a11, Epha8, Cdc7, Fam81b, Ankrd34b, Fbxl17, Ttll10, Bpnt2, Il4i1, Vamp2, Adipor2, Stard9, Grin3a, Ugt2a2, Nova1, Ankrd55,
Lrrcc1, Limk1, Stx5a, Ang, Steap2, Poc1b, Ppp1r3d, Tmem89, Tnfsf13, Tubgcp3, Tph1, Gstcd, Acss2, Tmem61, Ndufb8, Tcf7l2, Amtn, Slfnl1, Alg9, Batf3, Kbtbd3, Fndc5, Iscu, Slitrk6, Asl,
Septin4, Ddx4, Lefty2, Agrn, Ppm1n, Pld5, Gnrhr, Gys2, Slc17a6, Tnc, Hexim2, Oprl1, Ces5a, Cdh22, Yars1, Fam120b, Foxj1, Hsd17b6, Scn1a, Rit2, Mark4, Dgkq, Kntc1, Krt32, Ece2,
Myo1f

Down-regulated or lower (300):
Tbx4 Ska1 Ada Nlrx1 Rhoh Krt31 Adra2a Lyg1 Matn1 Lrriq3 Ly6d Dgkk Rbp1 MMP23B Habp2 Rfx4 CYP3A7 Tex12 LOC100652824 Cnksr2 Rangrf Cela2a Mtnr1b Btn1a1 Zfp474
Qrich2 Foxr1 Nat2 Zfp770 Snta1 Timd4 Ms4a1 Tmco4 Lipc Stag1 Yipf7 Psmb8 Cisd3 Esr2 Slc16a3 Vasn Tspan31 Zswim3 Bcl9l Tlr8 Cdkn2aip Pcdhga3 Ppfia2 Rab39a Il1a
Myh3 Nup37 Ddn Gata4 Spag16 Or8i2 Fam178b Acer1 C11ORF85 Ms4a5 Ror2 B4galt2 Uba7 Clcnka Pnma3 Zfp691 Rtl4 Ppp1r14b Zfp277 Lrrc58 Tmem107 Clec12b Sdr16c5 C19ORF40 Pla2g10
Csf3 Tnfsf8 Hpse Kcnv1 Gata6 Atp2c2 Gna13 Serpinb2 Tmem181a Prrg4 Tomm40 Ankar Hp Skap1 Ccl22 C8ORF4 Fcmr Gbp4 Manbal Hoxc5 Pals2 Ano9 Slc17a3 Bcl2l11 Eif1ad
Sh2d1a B3galt4 Fgf8 Prss22 Polr2g Slc18a1 Zfp583 Ubqln3 Il20ra Cox7a1 Pof1b Hivep3 Miox Lyl1 Fosl2 Rassf7 Ciao3 Eya2 Pard3b Muc13 Foxo1 Or13a1 Gcat Gbp5 Ocm
ZNF446 Cyb5d2 Stx19 Myl2 Sgca Dpp3 Dhx40 Kmo Cbln3 Aqp7 Procr Tmt1b Serpine1 Rlbp1 Bhmt Vgll2 Elovl3 Cpsf4l Lcmt2 Pspn Bcl2a1a Fcer1a Sult1b1 Kng1 C19ORF25
Hfm1 Pcdhga2 Rnf169 Tpm3 Guca1b Rbmx Bet1l Dhx29 Ccdc80 Fmod Selenok Supt7l Mlec Rfesd Kprp Lclat1 Prkaa2 Dbf4 Pfn4 B3gnt2 Sdcbp2 Clec4n Hoxd4 Thbs2 Shisa2
Sh3bgrl Gstm4 Irf5 Gpr34 Stat4 Myh4 Bcl2l10 Mrc2 Pcdh8 Cplx3 Hao1 Mogat1 Ggt6 Ifna4 Brms1 OR5J2 Trpv2 Capza3 Grxcr2 Ipmk Txnrd2 Spata1 Cep152 Lck ZNF420
Ctdspl Smo LOC646862 Ca5b Lhx6 Nxn Pla2g4f Lamc2 Vegfc Lif Ern1 Uhrf2 C5ORF63 Aste1 CYP4A22 Or5i1 Trib1 Dek Orc5 Krt39 St6galnac6 Prlhr Pds5b Cip2a Nck1
Lars2 Hbp1 Tlr6 Myorg Kif11 Asb11 Fuz Has1 Trpc6 Tec Il10ra Dkk1 Nek5 Hspb2 Rasl12 Cyb5rl Senp1 Gsdma S100a5 Rpia Acss3 Rem2 Mtmr1 Itih1 Wdr76
C1ORF56 CHST6 Mstn Asb17 Glyctk C1ORF162 Hhat Nuf2 Vnn1 Cdh26 C8ORF74 Igfbp1 Cpa1 Jmjd4 Zdhhc18 Zfyve26 Hoxc13 Scn9a Prr23a1 Jrk Fmo5 Mtx1 Oas1b Mc1r Sptlc3
ZNF362 Mybpc3 Htra4 Trpv1 Gmds Fbxo48 Glp2r FLJ22184 Pf4 Calml4 Xylb Nek6 Art5 Rdm1 Lpar4 Pip Fbxo36 Fndc3b Pde6h Tmem17 Fgfbp3 Myoz1 Faim B3gat2 Cd28

Set: p1Lim part of periaqueductal gray
